Curated Gene Ontology annotations of one organism
Evidence codes: ISS sequence or structural similarity

mitochondrial inner membrane (cellular component, GO:0005743)
- COX4I1 (Cytochrome c oxidase subunit 4 isoform 1, mitochondrial): located in, ISS

Organism: Saimiri ustus
